GO term: sperm glycocalyx
Species: Macaca mulatta
Database: Gene Ontology annotations
Description: The carbohydrate rich layer at the outermost periphery of a sperm cell.
Identifier: GO:0120238
Parent terms: is a glycocalyx
Aspect: cellular component
Evidence codes: IEA electronic annotation

Genes annotated directly: located in, IEA (4):
- CCIN (calicin)
- CYLC1 (cylicin 1)
- CYLC2 (cylicin 2)
- SPAG6 (sperm associated antigen 6)
